protein farnesyltransferase activity
Canis lupus familiaris, Gene Ontology annotations

Catalysis of the reaction: L-cysteinyl-[protein] + (2E,6E)-farnesyl diphosphate = S-(2E,6E)-farnesyl-L-cysteinyl-[protein] + diphosphate.

Identifier: GO:0004660
Synonyms: protein-cysteine farnesyltransferase activity
Parent terms: is a protein prenyltransferase activity
Aspect: molecular function
Evidence codes: IBA biological aspect of ancestor; IEA electronic annotation

Genes annotated directly (1):
- FNTB (farnesyltransferase, CAAX box, beta): contributes to, IBA; IEA | enables, IEA
